Relations of Homo sapiens CNOT6 in curated interaction databases, through Pathway Commons

CNOT6 interacts with AGO2 (IntAct/BioGRID) [PMID 21981923]; ATXN3 (IntAct/BioGRID) [PMID 26496610]; CAPZA1 (BioGRID) [PMID 33961781]; CAPZA2 (IntAct/BioGRID) [PMID 26186194, 28514442, 33961781]; CAPZB (BioGRID) [PMID 33961781, 35271311]; CHAF1A (BioGRID) [PMID 17452450]; CNOT1 (IntAct/DIP/BioGRID) [PMID 11805826, 17452450, 22977175, 26496610, 27173435, 34887419]; CNOT10 (IntAct/DIP/BioGRID) [PMID 11805826, 17452450, 27173435, 33961781]; CNOT11 (IntAct/BioGRID) [PMID 27173435, 28514442, 33961781]; CNOT2 (IntAct/DIP/BioGRID) [PMID 11805826, 17452450, 27173435, 29395067]; CNOT3 (IntAct/BioGRID) [PMID 17452450, 33961781]; CNOT4 (BioGRID) [PMID 30692204]; CNOT6L (IntAct/BioGRID) [PMID 27173435, 29395067, 33961781]; CNOT7 (IntAct/DIP/BioGRID/HPRD) [PMID 10637334, 11747467, 11805826, 19716330, 26186194, 27173435 and 4 more]; CNOT8 (IntAct/DIP/HPRD) [PMID 10637334, 11747467, 11805826, 17452450]; CNOT9 (IntAct/DIP/BioGRID) [PMID 11805826, 17452450, 29395067]; EGLN3 (BioGRID) [PMID 26972000]; ELAVL1 (BioGRID) [PMID 19322201]; ESR1 (IntAct/BioGRID) [PMID 31527615]; FANCD2OS (BioGRID) [PMID 33961781]; FHL2 (BioGRID) [PMID 33961781]; GADD45B (IntAct/BioGRID) [PMID 28514442, 33961781]; GARRE1 (BioGRID) [PMID 29395067]; GLA (IntAct/BioGRID) [PMID 27173435]; HSP90AA1 (IntAct/BioGRID) [PMID 19875381].
CNOT6 interacts with IZUMO1 (IntAct/BioGRID) [PMID 28514442, 33961781]; LSM14A (BioGRID) [PMID 29395067]; MAGEA9 (BioGRID) [PMID 33961781]; MAGEA9B (BioGRID) [PMID 33961781]; MAP1LC3B (BioGRID) [PMID 33545068]; MEX3A (BioGRID) [PMID 36112059]; MMP7 (IntAct/BioGRID) [PMID 26186194, 28514442, 33961781]; NANOS1 (BioGRID) [PMID 33961781]; NANOS2 (IntAct/BioGRID) [PMID 28514442, 33961781]; NFKB1 (IntAct/BioGRID) [PMID 27173435]; OBI1 (BioGRID) [PMID 34887419]; PABPC1 (BioGRID) [PMID 17785442]; PABPN1L (BioGRID) [PMID 33961781]; PATL1 (IntAct) [PMID 20584987]; RIBC1 (IntAct/BioGRID) [PMID 28514442, 33961781]; RIGI (BioGRID) [PMID 32513696]; SCGN (BioGRID) [PMID 33961781]; SUGT1 (BioGRID) [PMID 33961781]; TEX13A (IntAct/BioGRID) [PMID 28514442, 33961781]; THRSP (BioGRID) [PMID 33961781]; TMEM131 (BioGRID) [PMID 33961781]; TNKS1BP1 (IntAct/BioGRID) [PMID 17452450, 27173435]; TNRC6A (IntAct/BioGRID) [PMID 21981923, 29395067]; TNRC6B (IntAct/BioGRID) [PMID 21981923, 29395067]; TNRC6C (IntAct/BioGRID) [PMID 21981923, 21984184, 29395067].
CNOT6 interacts with TOB1 (IntAct/BioGRID) [PMID 28514442, 33961781]; YTHDF2 (BioGRID) [PMID 29395067]; ZC3H7A (BioGRID) [PMID 29395067]; ZFP36 (BioGRID) [PMID 21078877, 29395067]; ZFP36L1 (BioGRID) [PMID 18326031]; ZMAT3 (BioGRID) [PMID 24469038].
CNOT6 is affected by divalent metal cation (IntAct) [PMID 14681455, 19558367, 24121232, 31320642, 33138308]; magnesium(2+) (IntAct) [PMID 14681455, 19558367, 24121232, 31320642, 33138308].
CNOT6 is in a complex with CNOT1 (IntAct/CORUM) [PMID 14681455, 19558367, 23232451, 24121232, 31320642, 33138308]; CNOT10 (IntAct/CORUM) [PMID 14681455, 19558367, 23232451, 24121232, 31320642, 33138308]; CNOT11 (IntAct/CORUM) [PMID 14681455, 19558367, 23232451, 24121232, 31320642, 33138308]; CNOT2 (IntAct/CORUM) [PMID 14681455, 19558367, 23232451, 24121232, 31320642, 33138308]; CNOT3 (IntAct/CORUM) [PMID 14681455, 19558367, 23232451, 24121232, 31320642, 33138308]; CNOT4 (IntAct) [PMID 14681455, 19558367, 24121232, 31320642, 33138308]; CNOT6L (CORUM) [PMID 23232451]; CNOT7 (IntAct/CORUM) [PMID 14681455, 19558367, 23232451, 24121232, 31320642, 33138308]; CNOT8 (IntAct/CORUM) [PMID 14681455, 19558367, 24121232, 31320642, 33138308]; CNOT9 (IntAct/CORUM) [PMID 14681455, 19558367, 23232451, 24121232, 31320642, 33138308]; TNKS1BP1 (IntAct/CORUM) [PMID 14681455, 19558367, 24121232, 31320642, 33138308].